CUX1 (cut like homeobox 1) (part 2 of 3)
Homo sapiens, TFLink, small- and large-scale evidence

Targets, continued:
RNF113A, HDAC8, FBXO34, ID2, VSIG10, THAP5, PRIMPOL, PIK3CA, RPL7, NASP, MARCHF3, EOLA2, CEP350, SEC23B, KIAA1217, TTC39C, SNAP23, ACSS3, GRIFIN, IZUMO4, ISM2, PRMT9, FLYWCH2, TPD52, BRI3BP,
PATL2, FAM187A, RUNDC3A, CCDC171, NCDN, RABEP1, CFAP221, PAFAH1B1, SYMPK, TUBD1, ACTR2, MYO1E, RALY, AK6, RAP1B, MRPS17, ERI3, PPP1R12C, TMEM161A, RPL24, DNAJC5B, KAT2A, COX7C, PAN3, VSNL1,
PGCKA1, CEP295, GLG1, DBNL, AZU1, RIOX1, SRRT, DKKL1, LSR, GNAL, MEF2C, AP4B1, SPTBN4, SPRED2, NUP50, ANKLE2, OSBPL8, TCP11L1, SOX9, NEURL2, CPSF7, PKIG, CIAO2B, WDCP, BANF1,
CTBP2, SACK1B, TXNDC11, ZDHHC18, VARS1, EDEM2, TTC13, PSME2, TJAP1, ZNHIT2, PRR14L, SIK3, TOMM5, MRPS27, HSD17B8, MLXIPL, TRIM32, TSGA10, CIB1, PROKR1, PISD, TNNC1, C9orf85, NYAP1, ZFPL1,
ENTR1, TACC3, PPP1R8, CKAP2, CHCHD6, ACTR1B, LOC114841037, TFRC, TMEM115, STXBP3, KRABD2, TYW5, RO60, ATP2B1, PARP16, INTS7, PSMA1, GLTPD2, EIPR1, THAP1, ATP6V0A1, SNRPE, GTF3C3, BCAS2, BCL6,
RIN2, LUC7L, FASTK, GTF2H5, ATP10B, CPEB4, PASK, DUSP11, APOC2, MLLT1, KRT86, SHLD1, ATP13A2, TRMT112, ID1, PTPMT1, CBX6, MICAL3, DACT3, RASSF7, PLK2, ALDH1A2, DNM2, GCFC2, RBM12B,
SUPV3L1, PSENEN, OMA1, PA2G4, CCDC97, SLC9D1, PLEKHB1, PPARGC1B, PAICS, CELF1, TACR1, MAP3K9, VWA1, H2AC18, HNRNPM, AASS, RPLP1, DSG2, FBXL19, WDR27, GNL1, ORMDL2, BCKDK, P4HB, SLC2A10,
C6orf136, RASGRF2, MSX1, NRG2, RCAN2, RNF181, PRKACB, ABHD18, CEP104, NADSYN1, ZSWIM3, ZNF416, UBASH3B, KCTD5, LPCAT4, SFPQ, PPP1R12A, RETSAT, RTRAF, SOX12, PATJ, PPP4R3B, BCAS1, RAB11FIP3, TP53,
DENND4A, KMT5C, SPAG9, KIFC1, TAGLN2, NAGA, RAB33B, ARL1, BPIFB2, PRKAB2, EVI2A, PPM1B, NAT10, SREBF1, PIERCE2, ANKRD11, IMMP2L, TRAPPC8, ADAM17, TYMS, TBC1D2, CLN3, PIK3R1, SLC38A10, GPATCH11,
IARS1, SUPT7L, HMGN1, ACBD4, ENPP3, VRK3, LMF2, CCT7, ARL13B, CASP2, CDK13, H2BC21, PARS2, FNBP4, ZFP1, TOP1, SAP130, GBF1, ASB8, NPC1L1, MCM3AP, CFAP96, PSMB5, EIF6, PHF1,
STOML2, PKP4, DOK7, FAM3C, LPIN3, NDUFAF8, SNRPB2, USP8, CTCFL, THOC7, ITM2B, EFCAB11, SLC49A4, TMEM185B, C11orf65, RAC3, WDPCP, C4orf33, YKT6, DYNC2I2, MORC3, JUND, EXD3, PRR3, H2AC21,
PRR35, P3H1, IRF9, CLHC1, EIF4ENIF1, ASH1L, SUPT6H, CFAP298-TCP10L, ODR4, AKT2, PRKCZ, TCEA1, RAB5B, PFN1, DAGLB, LARP4B, TUBGCP6, IRF2BPL, ZNF706, GPX7, BRWD1, RPL19, POLDIP3, ZNF234, TFR2,
TMEM256, RPP21, MGST2, GTSF1L, GFOD2, NXPH3, DYNLL2, ZHX1-C8orf76, STRN3, RPL8, KLHL25, TMEM217, TGFBI, MED28, TRPV2, SNX11, PIGC, UBXN6, EIF2B5, ATMIN, ZNF16, TSHB, CD68, CCDC77, NDUFA5,
ACTN4, UTRN, COMMD3-BMI1, STK24, CPQ, TMED7, WDR54, IL6ST, SUFU, JADE1, RABGEF1, UNC79, NDUFV3, GLS, TPPP3, DNLZ, ENKD1, SYN3, NUDT1, WASHC5, ERP29, ARMCX5, BRIX1, ANKRD50, COA4,
IKZF4, IL5, STAP2, FAM13A, DPAGT1, MAGEF1, CHD1, UBL7, TMPRSS4, CAMSAP3, ZNF341, ZNF432, ALG11, FANCM, NFS1, ALDH7A1, MTIF3, PTPN23, RBM34, RMND1, TBC1D17, NDUFAF5, TAS2R14, FKBP10, ILF3,
TUBG1, ABR, DNAJC2, HAUS6, TNRC18, KIAA1328, GTF3C1, MED19, WNK1, MKRN1, CFAP52, RNF38, PUM3, NACC1, GRN, LTAP1, SMG5, RNF43, NTMT1, TTC31, BSG, FLOT2, ZNF25, GDAP1, MTMR14,
THAP4, DCAF16, CDV3, PDHX, MAF, DCP1A, RRS1, HPS4, EXT1, CNIH4, RPL23A, NDE1, LUZP1, DDX27, IKBIP, JAG1, KRT222, DCTN6, ITGB3BP, MGAT2, BAIAP3, PRPF18, ALOXE3, NXN, APOE,
GPR160, UVSSA, ZC3HC1, MED14, METTL3, CHCHD1, PDF, LDLRAP1, TJP2, IPO11, IMP4, MAEA, PLA2G4B, SEPTIN11, VPS4B, RAVER1, SLC25A42, KBTBD6, DNM1L, SHPK, HYCC1, RPS2, WDR83, VAX2, ZKSCAN8,
LUC7L2, FBXL5, DSN1, ATG5, TOMM40L, KLHL21, GCLM, ORC5, RHPN1, LYPLA1, ATG12, ZSCAN29, NUP85, BRME1, CHMP1B, LMNB1, OST4, CBFB, PUSL1, ARL5B, FN3KRP, TMEM131, DYM, ZNF512B, LONP2,
MARCHF8, TSSK6, CCDC107, ELP1, VRK1, KISS1R, DDX19A, ARSB, TRADD, ATF2, TAL1, MSMP, INO80, KLHL18, FDPS, PAK1IP1, MTCL2, MEGF8, NUDT7, SGPP1, BAZ2A, TLE6, CWC25, ALG5, TRAM1,
RNASEH2A, KDELR2, ACYP2, HAT1, TRAF7, ZNF503, E4F1, ZBTB22, FN1, TONSL, CARHSP1, GTPBP2, BBS4, PSMD7, ZNF134, FICD, C8G, TRIM26, ZNRF2, NPW, MROH1, MRPL48, ACAD11, EPS8, GAB1,
ZNF623, DCUN1D5, FKBP7, RTN1, ARHGEF16, MYO7A, DYNC1H1, GALNT10, CDIN1, BICRAL, JUNB, CENPP, FNBP1L, EIF2D, RND2, ZNF93, CCSER2, ZFP69B, ZNF236, TUBB4B, CCDC88C, AMBRA1, TRMT1, GPX2, CCDC186,
MMADHC, MED30, ELP2, ZNF768, TBX10, CENPQ, CLASRP, HES4, DNAAF9, DOHH, APLF, ZNF747, CCDC93, CINP, CHDH, GID8, MCRIP1, INAFM2, DNAJC25, HIGD1A, SPIRE1, CLNS1A, HROB, BRAF, WWP2,
CIAPIN1, CCDC138, PACS1, MOB1A, TFB1M, STX16, SLC35F5, TIRAP, ZNF446, CAMTA2, DPH7, PRUNE1, MFSD2B, KHDRBS3, NFKBIZ, SOAT1, ZNHIT1, KLHL41, KNTC1, KCNG3, RPGRIP1L, RPS6, EIF2A, EEIG2, H1-10,
MICOS10-NBL1, UBALD2, AKIP1, FGFR2, CHD1L, FAM168B, ZFAND5, DCLRE1A, SLC16A13, BAK1, PSMB1, LRP1, R3HDM1, TMPPE, SMAD6, DNAJB1, GLYCTK, GHITM, USP31, LAPTM5, RGL1, ZMYND12, MPIG6B, RPH3AL, DNAJC13,
SLC67A2, SUCLG2, NDUFB6, FRMD8, EAPP, EPHA7, ZCCHC24, COQ9, MPRIP, LMBRD2, CFAP53, SNX14, CAB39, ZNF322, CALU, THOP1, TUBB2A, BORCS5, PPAT, WDR74, COPS4, APEH, INSIG2, BIRC2, ABCA1,
IGFALS, CRY1, SCAPER, PCLAF, PSMC5, LSM7, DZANK1, DFFB, DDI2, NDUFAF7, SGPL1, ATG2A, LIN7B, THAP12, RPL7A, PRSS27, POLR3B, TMEM161B, ZFYVE1, CEP78, ADNP2, XPO1, CATSPERE, NSMCE2, STK26,
GIMAP8, NEO1, MEI1, SYNGAP1, ELOVL5, SGCB, MRPL2, DENND3, GBA2, EIF4A3, ABCD4, XPNPEP3, LAMTOR1, SLC2A2, DERL2, RNASEK, RBM8A, DLG2, CCDC124, RNF39, SFXN2, HBQ1, UBE2S, YEATS4, PDE3B,
RCAN1, ZNF445, KPNA5, SNX25, CR2, RBM38, FOXC1, EXOC2, ATP6V1G1, SYNE1, HMOX1, ZNF2, RAB1A, SKIC3, MORN1, PHF21A, ANKRD40, CCDC9B, NIPSNAP3A, DONSON, RNF186, RIPK1, CIAO1, MAP3K11, CTBP1,
BAD, AKR1B15, HS3ST3B1, CIMIP5, ZBTB1, CLU, WWOX, SEMA3C, MSMB, SAT2, AFTPH, KNL1, COL9A3, TRMT5, RAD21, PLA2G4C, GOSR2, USP30, DTD1, THAP7, DAAM1, ANKRD13A, EPB41, DNAJC24, UBE2O,
SNAP29, KCTD11, ASB7, RFC1, TCFL5, CLPB, PTTG1, STK40, SYVN1, ERV3-1, RAB5IF, ERGIC3, SLC4A7, SLC38A3, RNF44, IQCC, PSMD3, TRMT2A, THRAP3, NDOR1, NEURL3, SPRED3, RBM12, KRT7, MICOS10,
PRSS22, BAP1, SENP3, CCNYL1, KPNA1, GJB5, BRI3, CDC14B, CHERP, MSRB1, ATP1B1, MYORG, ADISSP, ANKRD13C, ASGR1, SLC26A1, PTBP1, CZIB, SMPD1, STX12, CYSRT1, RPS19BP1, MVD, CDC123, ENGASE,
ZNF296, PSMB4, RIC8B, GNG4, MTERF2, INTS2, PDGFC, MTRFR, ANKRD62, TBC1D13, CPLANE1, SLC35F6, SUPT20H, WDR82, ATAD2B, OGFR, ATAT1, FARP2, ZFHX3, CCS, TSNARE1, ZFYVE9, WDFY1, ELN, DDX39B,
APOA5, ATPAF2, POLH, SLC2A4, R3HCC1L, BLOC1S2, HSD3B7, PTGR2, EIF3A, ACD, PPTC7, RRM1, TECPR2, SPAG4, ZNF789, DNAH12, UBE2H, FAM133B, DHX33, SMG7, DNAAF19, TNRC6C, NADK2, PBX2, UBE3D,
NATD1, MIS18BP1, ZNF107, RPS6KA4, AP1G1, GNB4, SIK2, FLOT1, RSPH3, CIAO3, NOC3L, CHPT1, SMU1, FCGRT, CEP83, PRRC2C, THSD4, SERAC1, POLG2, SPECC1, CCM2L, ZNF669, HMMR, ZBTB20, AFMID,
LPAR2, TRIM66, C2orf68, DPH3, YWHAG, MTERF4, RNMT, CREB1, NUDT16, ASPHD1, NDUFA1, GADD45GIP1, PLAA, SYT8, CARMIL2, RMC1, DFFA, CD36, ZMYM4, CAPZB, NR2C2, DHCR7, ANXA11, VTI1A, SIRT1,
B2M, PDRG1, DHX30, SHANK2, DDIT3, DNAJC10, NHSL3, ZNF592, SLC44A1, SLC25A11, LTO1, JPT2, IST1, NME1, AARS1, ZGRF1, RRP8, DEPDC1B, ZNF585A, UBR2, MEIKIN, RNF7, MARCHF7, AGPAT3, PHIP,
MBOAT7, MDH1, CX3CL1, BTG1, FANCD2, GARNL3, ISG15, SUPT5H, MAT2A, GLRX3, SUMO3, EP400, DOP1B, LRRC57, PITX3, ADCY3, NANOS1, DEFB132, PSMA3, POC1B, GTF2A2, SLC17A9, SLC10A7, TMEM175, ISG20L2,
KHK, PSMD9, HYAL2, ZFYVE28, H2AX, ARL16, C6orf52, ACTB, KPNB1, THYN1, ZNF607, ZNF343, GZF1, SP1, STAT5B, PI4K2B, C8orf58, INPP5A, TPST1, RRP1B, ZFYVE19, LRP2BP, HDAC4, RBM3, NEMP1,
TFIP11, CXorf58, AGPS, CNPY4, SSBP4, TMED2, ZSWIM7, TRMT1L, STX4, LDLR, SLX9, NPPB, EEF1E1, IGF2, PCF11, CXCL3, SYTL1, C22orf23, RIN1, EPS8L1, MANBA, GSDMA, FBRS, TRAPPC5, BPHL,
TMEM272, SLC30A1, SRSF7, BRPF3, TAF3, LDB1, IER2, MKNK2, MOAP1, TRIB3, LOC112694756, SPACDR, GFPT1, PHACTR2, TEAD4, ATP6AP1L, PLEKHM3, DMAC2L, GOLIM4, CISD3, CYB5D2, EMC7, GTPBP3, MRPL15, NMB,
ADAR, AARSD1, ACADSB, KIF20A, TRPT1, ZNF805, TBXAS1, TMEM82, IPO4, FIG4, POLR1F, TMEM200B, EVI5L, ZNF620, LYRM7, CHURC1-FNTB, ELMOD3, MCPH1, GLMP, YIF1A, NUMA1, GTF2E2, LRRC59, H2AZ1, UBE2Q1,
TSNAXIP1, ABHD14A-ACY1, COXFA4L2, RPL14, NR4A3, DDX18, CLCN2, NOP58, PSME3IP1, DYNLT2B, GINM1, MISP3, FAM47E, ARMC2, PPM1F, KIAA0825, TMEM151A, UBR5, SLC17A5, MALT1, DHX16, MLYCD, PHB1, CYB561D2, INTS8,
FAM216A, PKD1L3, FASN, CLTC, ZBTB25, SKP1, MAP2K3, STX16-NPEPL1, ZNF324B, ASB13, MLX, LYPLA2, SERBP1, TTC12, CYCS, RPL3L, GOLT1A, STK36, SLC16A10, CELSR3, SLC25A6, GUSB, DPY19L3, FAM20A, TGFA,
LRRC1, SURF6, AP1M2, RANBP6, PI4K2A, TMEM62, UBR7, NOL12, MLF2, RNF215, NPTXR, ZNF101, MEIOSIN, NDST2, REG4, KPNA6, LEMD2, HABP4, SRSF4, ASAP2, GSDMC, PKNOX1, SEMA7A, SPOCK2, SMAD1,
PPP2R1A, EYA2, ERAL1, TNNI3, ARID1A, NBEAL1, ZNF253, SYP, ABCA4, HSPB8, CAPN7, PEX10, KYAT3, HEXIM2, TICRR, AGBL3, ARK2N, RALGAPA1, PDCD2, HK2, FKBP14, LRP5L, KNOP1, RAD23B, PIK3C3,
TOGARAM1, CLCN6, TTC8, BIN3, SLFN12L, MELK, TMEM14C, RRM2B, IL40, FIGN, MTIF2, CLIP1, MTFR2, SKP2, FBXL14, YTHDF3, YWHAB, CTNNBIP1, FCHO1, TEAD3, LYRM4, PELI1, GPSM3, RBM43, GPR35,
EWSR1, CMTM3, ZNF487, THADA, SLC25A19, HSDL1, ARMH3, OPLAH, NT5C, C15orf40, EXO5, FLYWCH1, PEAR1, GNPNAT1, NPR2, NUDT17, AOC3, TIGD5, OPA1, RAPH1, PPP1CB, SEPTIN8, FOXQ1, SPAG17, KMT2A,
GPRC5A, KLHL7, TPT1, FAT2, TMPRSS6, TMC8, NPAS2, MIXL1, TMEM51, NBR1, SUCLA2, TOMM20L, AFG2A, FOXO3, CDKN2AIP, ZNF563, LYZ, TFF3, ATF6, G0S2, ZNF628, TIMM13, H1-4, REXO5, MAGI1,
GMDS, SLC51B, RPLP0, SLC17A7, EFNB2, CNTROB, PMM1, C19orf25, TTBK2, FZD4, CSTPP1, CENPA, CKS2, HSPA14, AIG1, SCAND3, AMDHD2, NRARP, GAR1, CIMIP2C, IDNK, PIP4K2C, QPCTL, HEATR6, SYT7,
RAD52, USP3, PHF10, SLC27A5, CUTA, USP53, TP53BP2, IDH2, ARFGEF2, PDCD6, AGPAT5, CIRSR, CISD2, CACNA1S, TUSC2, MCAT, PRMT3, HEXIM1, POP5, ZNF268, SYCP2, MAPT, PRKCI, ZNF773, RFESD,
KCTD16, SCAF8, MYL12A, MAPK8IP2, CENPS, GTPBP1, CLCN3, SMIM1, ANKZF1, SGK2, CTC1, NT5DC2, PCIF1, TMEM98, AMMECR1, BACE2, ZNF34, RPS3A, TZMP1, KHSRP, PELI3, SUGP1, MRPS28, EEF1G, BIRC6,
SFT2D3, CBX5, MRPL30, ZCCHC10, EMX1, DERPC, OSBPL11, NRBP2, SPAG1, BNC1, TMEM184B, TARS1, SALL1, TMEM177, ZBTB35, GRB2, ALKBH4, FANCA, HNF4A, SEC63, OAS3, DYNLT1, PPCS, CCNG1, NLE1,
KAT5, TASOR, PRPF31, TRNT1, PEX6, C14orf119, RPP25L, DPEP2, PLAC8, CYB5D1, AIDA, ADH4, ABT1, CHID1, MAP3K14, SLC35A4, BLCAP, SLC25A30, PIGM, GET4, PINX1, CHP1, CUL3, FYCO1, SIX2,
SMAD2, LCA5, FBXL9P, UTP15, TICAM2, CFDP1, YTHDF1, RREB1, PACSIN2, RDH14, CAPN10, NKTR, METTL25, PANX1, SPMIP5, SMARCB1, TOMM40, MUL1, BCL6B, MESD, RNF213, HAUS2, YTHDF2, TNFAIP8, RPL18,
CFAP97, RNF145, NHSL1, TIMCC, SRXN1, NCBP3, RPS27, PUS7L, NOL6, GMNN, GAREM1, VAMP4, ZNF277, FBXO22, IVNS1ABP, ZNF778, DNAJA3, TRNAU1AP, SETMAR, MB21D2, E2F6, CRISP3, PTPN7, SNX5, NIPSNAP2,
FTH1, PLEKHG3, SLC39A7, KICS2, ABRAXAS2, TCAP, BLTP3A, IL17RB, ABCC1, F13B, EPB41L4A, MORN5, STAT2, RPS3, KATNBL1, ZNF423, CHD7, PDS5B, GLB1L, C3orf38, CMTR1, SAP30L, MYOF, KCNK1, COL6A1,
SUN5, GPI, LRATD2, RPS10, FIP1L1, ZDHHC7, COX19, DPM3, ACIN1, TRIM46, RPS15A, MAFB, TOP2B, MOCS3, ZNF460, CCNP, DCXR, FBXO28, LTN1, PRPF3, CTTN, KDSR, SLC23A3, MRPS26, CDC42BPG,
TMEM183A, PRKDC, H4C1, WHR1, CFAP99, CLCF1, TPM4, ACSL6, CABLES2, RAF1, RPN2, DUSP3, TMEM125, DDX21, MIIP, NLRP14, NOTCH1, TADA3, MXD4, LSM11, SOX18, S100A1, ICE1, ZNF428, YRDC,
VGF, EML6, CLIP4, RPS7, LEKR1, DCUN1D2, UBAP1, SPTSSA, TRIM52, OR51D1, DAO, FRS3, FOXJ1, SP3, METTL21A, DIRAS1, SRRM3, CCDC90B, TSHZ3, TNFSF14, ARFGEF1, CWF19L1, WDFY2, TPRA1, ZNF584,
LAS1L, SENP3-EIF4A1, RNF187, TMEM201, SERGEF, CRTC3, IWS1, ZBTB12, H2BC5, FAM219A, ZFAND4, PLSCR4, ATF1, IL1RAP, ATP5MK, SCN9A, NOP14, ZNF598, HSD17B11, ROMO1, C8orf76, SNX8, AVL9, KIF2A, BPTF,
UBALD1, DPM1, MED25, BNIP3L, GTF2H3, SLC39A6, C1QL1, ZNF830, HELZ2, NT5DC1, RHBDF1, ARID3B, C1QC, ACTR5, ARL2-SNX15, DNAI4, ALMS1, CCT6A, FBXO33, PARD6G, FCGR2A, DCLRE1B, FAM227B, CDC20, MED8,
RNF207, IQUB, PPP3CB, RPS13, ZCCHC2, SMLR1, THAP9, PGAP2, IKZF2, MKRN3, GPANK1, AANAT, TTF2, VCPKMT, RPS25, CFB, KCTD20, FCHO2, IMMT, XRCC2, MRPL58, PHF23, ALG12, ESF1, SEC24C,
TCHP, CCDC18, PSD, NUP35, SNAI3, MED12L, NDUFC2-KCTD14, PNN, DNAJA1, PUS10, VAMP7, NCOA2, SP7, PRPS1, ZNF548, RPS12, DOCK8, CPEB2, CENPV, KCTD14, SETDB2, FBXW9, ANKMY2, RTN4RL1, TRIM29,
NIT1, EHD1, MSMO1, NFYA, LRSAM1, FAHD2A, CISD1, EMG1, NT5C3A, FSCN1, GNS, LSM14B, EPS15L1, CACUL1, EGLN2, PRDM2, ZNF174, RPAP2, PDAP1, BRD2, CRBN, TMEM230, LRP2, ABLIM2, BDP1,
DRC7, CP, ZNF787, VDAC2, SLCO4C1, KYNU, TRNP1, RARG, PPP2R1B, UBFD1, GLT8D2, NTAQ1, UTP14A, KDM8, MTFR1, SEMA4B, GPRC5B, VPS9D1, H1-2, JMJD4, MDM4, C1orf21, INTS6L, ABAT, ARSK,
SACK1H, PRPF19, CCDC137, CBLN3, MEIG1, DCTPP1, RAB34, ERCC4, DYNLRB1, MMUT, SLC25A25, EIF2AK3, CDC25B, CNIH1, ZNF749, ADAM8, METTL4, CNN3, GYS1, BROX, EEF2K, XPO5, KMT2D, UPF1, ENTPD4,
KRCC1, EIF3G, ZCCHC9, SMIM13, SATB2, SUMO2, TAB3, HNRNPD, CHKB-CPT1B, CHMP4A, UQCC1, CLDN6, SBF1, CHCHD5, ZNF613, KRR1, EZH1, TMEM127, ALDH1B1, UQCC6, TRIM24, EFCAB7, NEMP2, DDX25, MAN2B1,
DUSP6, TTI2, NDUFV1, PNPLA7, MIB2, BRAP, CAPN15, TMEM106C, CABIN1, MKKS, KCTD8, PEBP4, PRR29, CFAP97D1, SPRY2, DEPDC5, MRPS23, DEDD, C1orf210, AMPD3, SCLY, GTF2IRD1, POU6F1, QRICH1, P2RY8,
FECH, MICU1, SIVA1, ARB2A, EIF3K, MAPDA, RRP9, GSE1, GMPPB, CCL27, EPB41L4B, TMEM212, ESRRA, TNKS, RNF34, QTGAL, AHI1, MARCHF5, ZNF695, MBD4, HES7, URB1, PSD4, DNAJC11, SGTA,
LY6D, GCHFR, RFK, PEX39, GNG3, BLVRB, C16orf46, SURF2, PHYH, UNC5B, RNASE11, STARD4, LOC645967, MRI1, EARS2, SP2, FADS2, MTCH1, PLEKHF2, MLH3, ZNF784, TFE3, DOLPP1, EBI3, HPCAL1,
MRGPRF, FKSG59, RBM28, IFI16, SLBP, KIAA1586, VAV2, NTRK1, MGAT5, IP6K1, CPED1, TTLL9, ZNF655, IFT52, FSIP1, SEZ6L2, ZFP36L2, USPL1, ENTPD6, ARHGEF28, ANAPC5, PGS1, HDIP1, EPOP, PIM3,
CCDC86, MRPL43, MOSMO, UBIAD1, FSTL4, PPID, PREX1, LBR, NPAT, TPP2, POGZ, CXorf65, PSMD8, TMEM116, CNPY1, CDK17, WDR44, FAM78A, ZNF282, ZNF707, GRB7, ANKRD23, CES3, TSPYL2, MIDN,
ZNF142, WFIKKN2, FBL, SLC10A3, FGF9, DRC9, CDCA4, ZNF181, TMEM11, SLC25A51, MBTPS1, MAGI3, CSGALNACT1, DCPH1, CEP162, LRRC23, RAB23, SRD5A1, CAPZA2, UBE2F, DIABLO, ANKRD1, LMO2, RABGAP1, KRTCAP2,
SMCHD1, MGAT4B, LACTB, RABGGTA, SLC4A3, UVRAG, NUDT6, PHF3, C6orf62, TMEM79, BBOF1, YAP1, ZNF138, SNAPC3, NPRL2, ANGEL2, ZCCHC8, GNAZ, WNT5A, SLC25A20, NAB2, DPY19L4, PDCD7, OTUD3, NAPG,
METAP1, LRRC9, NCOA6, MKRN2, NSUN2, KIAA1958, CSRNP2, LRRC8B, AHNAK2, HOMER2, ARL6IP5, MICU3, ZFP30, IDI1, ARID4A, TINAGL1, ZNF319, TSLIG3C, CNOT12, DYRK3, TAF1B, MTMR11, SNRPG, ZBTB43, LXN,
PTPRG, ARID5B, SWT1, GOLGA3, CBFA2T2, PCGF2, PARP1, PPM1H, ZNF226, NIFK, PLRG1, GFI1, INPP4A, KRTAP10-5, RECQL, LRP3, DVL2, NAPA, CAPS, OSTF1, PPP1R15B, CFAP61, PCBP1, PURB, AIF1L,
KRTDAP, XRN1, SSH2, SMCO4, C8B, SMC5, WDR7, CPSF4, AK9, OSBPL7, SENP1, ASB3, MOK, NR4A1, TMEM107, COG2, TYSND1, SIGMAR1, TTC4, BMPR1A, SUPT3H, TINCR, KLRG1, THTPA, PPM1G,
HSPBAP1, DNM1, TNFAIP2, WDR47, RPS6KB1, NCAPG, TMEM52, MLLT3, ZNF564, USP35, THBS3, HVCN1, BCL10, DUSP10, JAGN1, PGBD4, CYB561, NDUFB5, EFR3B, CORO2A, EIF4EBP2, GANC, BUD13, SNRPF, UTP11,
MRPL36, MS4A3, SMIM15, OR4F15, SS18L1, GLCE, UBE2D1, COPS6, ARMC9, C1orf50, GRWD1, PHPT1, HIVEP1, ICAM1, USP5, ZNF746, APPL2, LIN7C, ELF2, CMTM4, ANP32E, ACER3, TRIM71, EXOSC8, NSUN6,
TECPR1, CDC25A, TPGS2, HOMEZ, CCDC28A-AS1, IFT122, MARK3, ARHGAP18, RBM15, BIRC5, VPS29, GNB2, ATG10, FAM8A1, DCTN5, KIFBP, ZNF79, NECTIN1, MIX23, UQCC2, ZBTB49, SIRT4, PEX7, JOSD1, PLEKHH2,
DUS3L, KANSL2, TAF12, NAE1, TM7SF2, GLI4, GPD1, SPPL2B, ASF1A, HOGA1, PSEN1, TAF5, KIF1B, NR2C2AP, NIBAN2, UBE2B, POLD3, CNBD2, PEMT, CFAP184, GGCX, TASP1, FEM1A, ANXA9, LRRC47,
FAM114A1, ZNF616, TTC33, DHRS13, CRIM1, KLHL32, TSNAX, TCAIM, NUP155, TULP3, RGS9, PDE12, MED24, LRRC14, ANKHD1, WDR37, FAM114A2, COMMD1, GTF2F1, GATC, SCRN2, ZNF337, COQ5, SLC26A5, CRYBG3,
SELENOS, MAFG, C5, RNF11, MDM2, F12, ORAI3, MRPL57, DCAF8, ADIPOR1, ASIC4, C5orf22, KLHL36, ZNF497, ZNF491, CDH16, HGH1, TOE1, CD274, ZPR1, BOP1, PCBP4, SLC28A1, ELF1, MTARC1,
EFR3A, ANG, SAMD14, STUM, CDC16, BPIFB6, HSF2BP, BRPF1, BAP18, CCDC30, FSD1L, ELAC1, DPP3, TTLL4, MORN2, DHX57, ERGIC1, ALAD, OFD1, NHERF1, IGLV1-47, TREX2, ILF2, PLPPR1, NEDD8,
ZRANB2, SLC25A16, PIH1D1, CENPO, DHRS1, SCARA3, ZNF18, ARID1B, NEU4, THBS4, MYDGF, GRSF1, DYNC1I2, CHTOP, ELANE, FAF1, B3GNT2, FAM91A1, POGK, PDZK1, TMEM182, PLS1, PARP2, SOS1, PLCG1,
SCFD1, CALCOCO2, ZCRB1, SLC25A15, ENOPH1, MAGOHB, POLR2E, UBXN7, KAT14, ZIM2, XPR1, RC3H1, ZSWIM1, TM2D3, ANKS1A, C2orf69, LOXHD1, CEMP1, NR2F6, ABHD2, CD2AP, PMPCB, GUCA1A, SSR3, SHH,
NBAS, TRAF3, NUDT2, WNT2B, PIP4K2A, CASC3, DPP9, RPUSD4, PDZRN3, PEX13, RPS8, RLF, AKR1E2, KIF16B, PIGF, CDS1, ESRP1, NSD2, PHB2, RNF130, ABCC12, SMAP1, SYNJ2BP, ORAI1, HTR5A,
PEAK1, RAB8A, ARSD, CDC42EP1, DISP3, PRPF40B, CEP170, ARHGAP45, MRPS9, KBTBD4, CCNQ, MTRES1, ATF7-NPFF, ECHDC2, ADAT1, MRPL17, HOXB9, PTCD2, RPS19, NDUFA3, REV1, HNF4G, PCDHB15, PET117, SARDH,
MYADM, RFT1, ARID2, SPATA20, ZNRD2, LYPD2, KRT13, EIF2S1, TRIM62, TTC21B, PRKCE, CTXN1, CCDC88A, PLD1, RAB5C, MORC2, SMARCC1, DCUN1D3, RNF141, ADSS2, NAA50, CALB2, PKIB, ZNF524, SDHAF2,
NHLRC3, POP1, NBEAL2, FUZ, SEC14L5, FBXO41, ANKUB1, MTHFS, ZSWIM9, UBXN1, KCTD10, CXXC1, GALM, ADCY6, KIDINS220, SULT6B1, MBNL3, APOA2, PHAF1, ZNHIT3, NEURL4, GOPC, PUM1, TMEM267, CDKN2D,
MYCBP2, RAET1G, FGFRL1, NFYC, C4orf36, RFWD3, DCP2, ACBD3, GDAP2, HCFC2, PANO1, LRRC41, XPO7, SOWAHC, UMAD1, AFF1, NOB1, USP15, ANKRD24, CRPPA, ORC6, NKIRAS1, AP4M1, CORO7, TPRKB,
IGFBP1, GPAA1, IRAK2, RAPGEF6, FNDC3B, SNRPD1, STX6, UHRF2, POMGNT2, ZNF354A, DUSP16, HESX1, DHX37, MAN1A2, RWDD2A, COX10, GSTZ1, MTOR, G2E3, ARPC2, MYCL, PPFIA3, STAM2, STRAP, ART5,
IGHE, GID4, DOCK4, PCNX3, TGS1, SLC3A2, NFE2L1, MYL6, PCDH1, AGT, TRAF4, ZNF256, CLK1, CSNK1D, UBAC1, GALNT7, MCEE, SH2B3, TPM1, DSCAML1, HAPSTR1, CCL28, APPL1, SCRN3, TTYH2,
IL5RA, MOB3B, IFT70A, ITGA2, TMEM259, RBM45, VCP, SH3GL1, CCDC43, CCNJ, AP5S1, ENAH, ZFTRAF1, ATXN3, FAM117B, NDUFB1, SRF, ERP44, TTC6, ZNF326, ARID5A, COQ7, DROSHA, ATP6V0E1, BLTP1,
YBEY, PCMTD2, PIK3R2, JMJD1C, SMPD3, PLOD2, C1orf56, PSTPIP2, HOXB5, GMPPA, TSPAN4, CENPW, STXBP1, RHOBTB3, SOCS1, CWC22, FBXW2, ZNF74, HNRNPDL, QTMAN, RNF166, LRPPRC, SIPA1L1, POC1A, KIAA1671,
ZDHHC20, C19orf73, LNPEP, RTKN, NDUFB4, ZNF331, MCTS1, AFG1L, GPR87, NSL1, LYNX1, MRPS33, RWDD2B, SLC4A1AP, NRBF2, ATP5PO, MTBP, STXBP4, HAUS8, GABPB1, CCDC71, TBCD, FHIP1A, STRIP1, THEM6,
ZNF878, RPF2, TRMT10B, MATCAP1, NOXO1, MAP2K5, ZBTB26, ABHD17C, DOCK7, DGKA, STMN3, USP10, MAPKAPK5, SOX7, SCFD2, CCDC125, LIME1, CNOT9, C16orf86, ZNF785, KCTD7, CCT5, RPL13, LOX, RING1,
BRD3OS, LIMS1, YOD1, DHCR24, CEP192, TUBG2, TAF2, KIAA1143, PYROXD2, FERRY3, TRAP1, INO80D, RTN4RL2, GFER, TXNDC16, ZNF823, DRG2, INTS14, POGLUT2, TMEM50B, ADNP, DNAAF10, MNX1, ERLN, SCAF4,
FBF1, KANK2, BMPR2, RCCD1, ENPP1, QSOX2, SYTL3, DR1, CLTCL1, EPN1, EP300, BRCA1, IGF2R, TMEM184C, APOB, EMC1, HS6ST1, TLN1, H2AC12, KLF6, SETDB1, PHRF1, ALDH16A1, SLC35D2, BRCA2
